congenital stationary night blindness 2A
Homo sapiens, GenCC gene-disease validity submissions

Identifier: MONDO:0010241

Genes (1):
- CACNA1F (calcium voltage-gated channel subunit alpha1 F): strong (x-linked, Labcorp Genetics (formerly Invitae)) PMID:9662399 PMID:11281458
